Gene set: Small_Intestine-neutrophil
Species: Homo sapiens
Database: Harmonizome dataset Tabula Sapiens Gene-Cell Associations
Description: neutrophil from small intestine associated with CL_0000775 (Tabula Sapiens)
Set type: cell type
Association: gene-cell type associations by differential expression of gene across cell types
Measurement: gene expression by RNA-seq

Genes (100):
- IFNL4 (interferon lambda 4 (gene/pseudogene))
- ADAMDEC1 (ADAM like decysin 1)
- SEMA6B (semaphorin 6B)
- THBS1 (thrombospondin 1)
- GALR2 (galanin receptor 2)
- CD80 (CD80 molecule)
- CHRNE (cholinergic receptor nicotinic epsilon subunit)
- OXCT2 (3-oxoacid CoA-transferase 2)
- TTYH2 (tweety family member 2)
- INSIG1 (insulin induced gene 1)
- C5AR2 (complement C5a receptor 2)
- FGL2 (fibrinogen like 2)
- CCL24 (C-C motif chemokine ligand 24)
- C5AR1 (complement C5a receptor 1)
- GPR183 (G protein-coupled receptor 183)
- EBI3 (Epstein-Barr virus induced 3)
- MMP12 (matrix metallopeptidase 12)
- EREG (epiregulin)
- CCL20 (C-C motif chemokine ligand 20)
- SERPINB9 (serpin family B member 9)
- GPR35 (G protein-coupled receptor 35)
- SLC8B1 (solute carrier family 8 member B1)
- CD209 (CD209 molecule)
- TBXAS1 (thromboxane A synthase 1)
- SH2B3 (SH2B adaptor protein 3)
- CLEC10A (C-type lectin domain containing 10A)
- TTYH3 (tweety family member 3)
- TCHH (trichohyalin)
- SLC16A10 (solute carrier family 16 member 10)
- SAMSN1 (SAM domain, SH3 domain and nuclear localization signals 1)
- CYSLTR2 (cysteinyl leukotriene receptor 2)
- RAB20 (RAB20, member RAS oncogene family)
- ATP13A3 (ATPase 13A3)
- IL10 (interleukin 10)
- AHR (aryl hydrocarbon receptor)
- STAB1 (stabilin 1)
- GPR132 (G protein-coupled receptor 132)
- CSF1R (colony stimulating factor 1 receptor)
- G0S2 (G0/G1 switch 2)
- NINJ1 (ninjurin 1)
- CXCL8 (C-X-C motif chemokine ligand 8)
- SLC16A6 (solute carrier family 16 member 6)
- SERHL2 (serine hydrolase like 2)
- GNA13 (G protein subunit alpha 13)
- C1QA (complement C1q A chain)
- DNMBP (dynamin binding protein)
- HLA-DPA1 (major histocompatibility complex, class II, DP alpha 1)
- ATP1B3 (ATPase Na+/K+ transporting subunit beta 3)
- HLA-DRA (major histocompatibility complex, class II, DR alpha)
- IL1R2 (interleukin 1 receptor type 2)
- CD74 (CD74 molecule)
- MRC1 (mannose receptor C-type 1)
- MS4A4E (membrane spanning 4-domains A4E)
- NFKB1 (nuclear factor kappa B subunit 1)
- ITGAX (integrin subunit alpha X)
- IFI30 (IFI30 lysosomal thiol reductase)
- C1QB (complement C1q B chain)
- DNASE1L3 (deoxyribonuclease 1L3)
- LACC1 (laccase domain multifunctional purine nucleosidase 1)
- TTN (titin)
- PRPS2 (phosphoribosyl pyrophosphate synthetase 2)
- C1QC (complement C1q C chain)
- IL4I1 (interleukin 4 induced 1)
- CLN8 (CLN8 transmembrane ER and ERGIC protein)
- PHACTR1 (phosphatase and actin regulator 1)
- LPCAT1 (lysophosphatidylcholine acyltransferase 1)
- DUSP4 (dual specificity phosphatase 4)
- CD86 (CD86 molecule)
- ABL2 (ABL proto-oncogene 2, non-receptor tyrosine kinase)
- CXCL16 (C-X-C motif chemokine ligand 16)
- ZEB2 (zinc finger E-box binding homeobox 2)
- POPDC2 (popeye domain cAMP effector 2)
- TPM1 (tropomyosin 1)
- MNMIP1 (manchette microtubule inner protein 1)
- ADGRE2 (adhesion G protein-coupled receptor E2)
- PRR33 (proline rich 33)
- ABCA3 (ATP binding cassette subfamily A member 3)
- RNF144B (ring finger protein 144B)
- CPVL (carboxypeptidase vitellogenic like)
- HLA-DRB1 (major histocompatibility complex, class II, DR beta 1)
- CD163L1 (CD163 molecule like 1)
- SYNPO2L (synaptopodin 2 like)
- NAPSA (napsin A aspartic peptidase)
- SLC8A1 (solute carrier family 8 member A1)
- EMILIN2 (elastin microfibril interfacer 2)
- MYOM1 (myomesin 1)
- ACP5 (acid phosphatase 5, tartrate resistant)
- ZG16B (zymogen granule protein 16B)
- LAMP3 (lysosome associated membrane protein 3)
- LILRB5 (leukocyte immunoglobulin like receptor B5)
- HBA1 (hemoglobin subunit alpha 1)
- SIGLEC10 (sialic acid binding Ig like lectin 10)
- PTPRE (protein tyrosine phosphatase receptor type E)
- REL (REL proto-oncogene, NF-kB subunit)
- AOAH (acyloxyacyl hydrolase)
- AMY2B (amylase alpha 2B)
- GHRL (ghrelin and obestatin prepropeptide)
- LYVE1 (lymphatic vessel endothelial hyaluronan receptor 1)
- ASB2 (ankyrin repeat and SOCS box containing 2)
- ICAM1 (intercellular adhesion molecule 1)
